Disease: male infertility
Species: Saccharomyces cerevisiae S288C
Database: Alliance of Genome Resources disease annotations
Description: The inability of the male to effect FERTILIZATION of an OVUM after a specified period of unprotected intercourse. Male sterility is permanent infertility.
Identifier: DOID:12336
Synonyms: male sterility; male sub-fertility; male subfertility
Parent terms: is a male reproductive system disease; is a infertility
Child terms with annotated genes: Sertoli cell-only syndrome (3); spermatogenic failure (19); azoospermia (14); oligospermia (7); Asthenozoospermia (1); Teratozoospermia (1)
Evidence codes: IEA electronic annotation; IMP mutant phenotype; ISS sequence or structural similarity

Associated genes (9):
- ACT1 (actin): implicated via orthology, IEA based on ACTL7A (Hsa)
- CAP1 (Cap1p): marker via orthology, IEA based on CAPZA3 (Hsa)
- CKA1 (casein kinase 2 catalytic subunit CKA1): implicated via orthology, IEA based on Csnk2a2 (Mmu)
- CKA2 (casein kinase 2 catalytic subunit CKA2): implicated via orthology, IEA based on Csnk2a2 (Mmu)
- CSE4 (centromeric DNA-binding histone H3-like protein CSE4): implicated, ISS based on H2BW1 (Hsa) PMID:28542158
- MET12 (methylenetetrahydrofolate reductase (NAD(P)H) MET12): implicated via orthology, IEA based on MTHFR (Hsa)
- MET13 (methylenetetrahydrofolate reductase (NAD(P)H) MET13): implicated via orthology, IEA based on MTHFR (Hsa)
- POP2 (CCR4-NOT core DEDD family RNase subunit POP2): marker via orthology, IEA based on Cnot7 (Rno)
- RED1 (Red1p): implicated, IMP PMID:31866047; ISS based on SYCP2 (Hsa) PMID:31866047

Further genes annotated to more specific terms (33):
- ATG4 (cysteine protease ATG4)
- BDF1 (chromatin-binding protein BDF1)
- BDF2 (Bdf2p)
- CDC10 (septin CDC10)
- CDC3 (septin CDC3)
- CDC34 (SCF E2 ubiquitin-protein ligase catalytic subunit CDC34)
- CST9 (SUMO ligase CST9)
- DBP1 (putative DEAD-box ATP-dependent RNA helicase DBP1)
- DED1 (DEAD-box ATP-dependent RNA helicase DED1)
- DMC1 (recombinase DMC1)
- HAT2 (Hat2p)
- INO1 (inositol-3-phosphate synthase INO1)
- IPL1 (aurora kinase)
- IRR1 (cohesin subunit IRR1)
- LEA1 (U2 snRNP complex subunit LEA1)
- MPH1 (3'-5' DNA helicase)
- MSH4 (MutS family protein MSH4)
- MSH5 (MutS family protein MSH5)
- NPL3 (mRNA-binding protein NPL3)
- PDA1 (pyruvate dehydrogenase (acetyl-transferring) subunit E1 alpha)
- PKP1 (protein kinase PKP1)
- PKP2 (protein kinase PKP2)
- PLC1 (phosphatidylinositol phospholipase C)
- PPH3 (phosphoprotein phosphatase PP4 catalytic subunit PPH3)
- PTP2 (tyrosine protein phosphatase PTP2)
- RAD10 (DNA repair protein RAD10)
- REH1 (Reh1p)
- REI1 (Rei1p)
- RPL10 (60S ribosomal protein uL16 RPL10)
- SPO22 (Spo22p)
- TAF4 (Taf4p)
- TAF7 (TATA-binding protein-associated factor TAF7)
- YIP1 (transporter YIP1)
